# pole cell development

Organism: Drosophila melanogaster
Source: Gene Ontology annotations
Aspect: biological process
Evidence codes: IDA direct assay; IEP expression pattern; IGI genetic interaction; IMP mutant phenotype

The process whose specific outcome is the progression of the pole cell over time, from its formation to the mature structure.

Genes annotated directly (8):
- aub (aubergine): involved in, IDA PMID:20713507
- CycE (Cyclin E): involved in, IEP PMID:8187637
- lost (lost): involved in, IGI with rump PMID:21752933
- pgc (polar granule component): involved in, IMP PMID:14960492
- RhoGEF2 (Rho guanine nucleotide exchange factor 2): involved in, IMP PMID:15699213
- rump (rumpelstiltskin): involved in, IGI with lost PMID:21752933
- tud (tudor): involved in, IMP PMID:15495201; IDA PMID:20713507
- wun2 (wunen-2): involved in, IMP PMID:15342479

Complexes and other annotated entities (1):
- aubergine-tudor complex: involved in, IDA PMID:20713507

Further genes annotated to more specific terms (23):
- Dhc64C (Dynein heavy chain 64C)
- me31B (maternal expression at 31B)
- scra (scraps)
- mt:lrRNA (mitochondrial large ribosomal RNA)
- Cul3 (Cullin 3)
- gcl (germ cell-less)
- piwi (P-element induced wimpy testis)
- osk (oskar)
- grau (grauzone)
- dia (diaphanous)
- Dcr-1 (Dicer-1)
- AGO2 (Argonaute 2)
- MCPH1 (Microcephalin)
- tsl (torso-like)
- tor (torso)
- aurA (aurora A)
- cnn (centrosomin)
- Fmr1 (Fragile X messenger ribonucleoprotein 1)
- Lasp (lasp)
- tacc (transforming acidic coiled-coil protein)
- eIF4A (eukaryotic translation initiation factor 4A)
- TER94 (Transitional endoplasmic reticulum 94)
- cort (cortex)

Identifier: GO:0007277
Parent terms: is a developmental process involved in reproduction; is a cell development; part of gamete generation
Child terms with annotated genes: pole cell fate determination (4); pole cell formation (22)
